# increased snoRNA primary transcript level

Organism: Schizosaccharomyces pombe
Source: PomBase single-locus phenotype annotations

A cell phenotype observed in the vegetative growth phase of the life cycle in which the amount of snoRNA primary transcripts measured in a cell is higher than normal.

Genes whose perturbation gives this phenotype (5):
- pac1 (double-strand-specific ribonuclease Pac1): pac1-AA (fusion_or_chimera, Not assayed or wild type, transcript expression level) PMID:34352089
- mamRNA: mamRNA(11-510)delta (partial_nucleotide_deletion, Not assayed or wild type, transcript expression level) PMID:40185772; mamRNA(11-510)delta (partial_nucleotide_deletion, Not assayed or wild type, gel electrophoresis) PMID:40185772; mamRNA-BPmut (nucleotide_mutation, Overexpression, gel electrophoresis) PMID:40185772; 4 more
- dhp1 (5'-3' exoribonuclease Dhp1): Dhp1-3xmAID-5xFLAG (fusion_or_chimera, Knockdown, gel electrophoresis) PMID:40185772
- rrp41 (exosome 3'-5' phosphorolytic exoribonuclease Rrp41): rrp41+ (wild_type, Knockdown, transcript expression level) PMID:25240800; rrp41-co (amino_acid_insertion, Not assayed or wild type, transcript expression level) PMID:25240800
- pab2 (poly(A)-binding protein Pab2): pab2delta (deletion, transcript expression level) PMID:20129053

Identifier: FYPO:0003700
Synonyms: increased small nucleolar RNA primary transcript level; increased snoRNA primary transcript level during vegetative growth
Parent terms: is a increased RNA level during vegetative growth; is a altered snoRNA or precursor level
